ephrin receptor binding
Homo sapiens, Gene Ontology annotations

Binding to an ephrin receptor.

Identifier: GO:0046875
Synonyms: Eph receptor binding
Parent terms: is a signaling receptor binding
Aspect: molecular function
Evidence codes: IBA biological aspect of ancestor; IDA direct assay; IEA electronic annotation; IPI physical interaction; ISS sequence or structural similarity; TAS traceable author statement

Genes annotated directly (22):
- EFNA2 (ephrin A2): enables, IEA; IBA
- SRC (SRC proto-oncogene, non-receptor tyrosine kinase): enables, IPI with EPHB1 PMID:12925710; IEA
- EFNA5 (ephrin A5): enables, IPI with EPHA3 PMID:11519828; IPI with EPHA10 PMID:15777695; IPI with EPHA2 PMID:22568954; IEA; 1 more
- EFNB3 (ephrin B3): enables, IPI with EPHA3 PMID:11519828; IDA PMID:8808709; IBA
- CHN1 (chimerin 1): enables, IBA; IEA
- PTPN1 (protein tyrosine phosphatase non-receptor type 1): enables, IPI with EPHA3 PMID:21135139
- PIK3CG (phosphatidylinositol-4,5-bisphosphate 3-kinase catalytic subunit gamma): enables, IPI with UniProtKB:O09127 PMID:11416136
- FYN (FYN proto-oncogene, Src family tyrosine kinase): enables, IPI with UniProtKB:O09127 PMID:10498895
- EFNB1 (ephrin B1): enables, IDA (has input EPHB2) PMID:23711177; TAS PMID:8798744; IEA; IBA
- ANKS1A (ankyrin repeat and sterile alpha motif domain containing 1A): enables, IBA; IEA
- GRB2 (growth factor receptor bound protein 2): enables, IPI with EPHB1 PMID:12925710; IEA
- ABL1 (ABL proto-oncogene 1, non-receptor tyrosine kinase): enables, ISS (occurs in hippocampal neuron); IEA
- APP (amyloid beta precursor protein): enables, IPI with UniProtKB:P54763 PMID:21113149
- LYN (LYN proto-oncogene, Src family tyrosine kinase): enables, IPI with EPHA4 PMID:24217950
- ANKS1B (ankyrin repeat and sterile alpha motif domain containing 1B): enables, IPI with UniProtKB:O09127 PMID:17875921; IBA
- EFNA1 (ephrin A1): enables, IPI with EPHA3, UniProtKB:Q60750 (has input EPHA1) PMID:11519828; IPI with EPHA2 PMID:15777695; IEA; IBA
- EFNA3 (ephrin A3): enables, IPI with EPHA3, UniProtKB:Q60750 (has input EPHA1) PMID:11519828; IPI with EPHA10 PMID:15777695; IPI with EPHA2 PMID:22568954; IPI with UniProtKB:P29319 (has input EPHA3) PMID:22568954; 4 more
- NCK1 (NCK adaptor protein 1): enables, IBA; IEA
- EFNA4 (ephrin A4): enables, IPI with EPHA3, UniProtKB:Q60750 (has input EPHA1) PMID:11519828; IPI with EPHA10 PMID:15777695; IEA; IBA
- CBL (Cbl proto-oncogene): enables, IPI with EPHB1 PMID:18034775; IEA
- EFNB2 (ephrin B2): enables, IEA; IBA
- SHC1 (SHC adaptor protein 1): enables, IPI with EPHB1 PMID:12925710; IEA

Genes annotated directly: enables, IEA (5):
- AQP1 (aquaporin 1 (Colton blood group))
- EPHA4 (EPH receptor A4)
- EPHA7 (EPH receptor A7)
- NGEF (neuronal guanine nucleotide exchange factor)
- SIPA1L1 (signal induced proliferation associated 1 like 1)

Complexes and other annotated entities (4):
- Amyloid-beta protein 40/42 complex: enables, IPI with UniProtKB:A0A0G2JY48 (occurs in neuron) PMID:21113149
- Amyloid-beta protein 40/42 oligomeric complex: enables, IPI with UniProtKB:A0A0G2JY48 (occurs in neuron) PMID:21113149
- Amyloid-beta protein 42 complex: enables, IPI with UniProtKB:A0A0G2JY48 (occurs in neuron) PMID:21113149; IPI with UniProtKB:P54763 PMID:21113149
- Amyloid-beta protein 42 oligomeric complex: enables, IPI with UniProtKB:A0A0G2JY48 (occurs in neuron) PMID:21113149; IPI with UniProtKB:P54763 PMID:21113149
